Organism: Homo sapiens
Source: MSigDB 2026.2.Hs, GO biological process

Members (35):
LGALS1 STAT3 ZFPM1 IL23A IL12B IRF4 SCART1 STAT5A BRD2 TOX SHH TNFSF18 BATF RHOA JAK3 SOCS3 EP300 MTOR SPN OPA1 IL6 IL12RB1 TBX21 IL6R JAK1
FOXP3 CTSL SLAMF6 CD69 LY9 BRD4 LOXL3 FOXN1 IL6ST IL23R

Gene set: GOBP_T_CELL_LINEAGE_COMMITMENT
T cell lineage commitment
Exact source: GO:0002360
